Organism: Danio rerio
Source: Alliance of Genome Resources disease annotations
Evidence codes: IEA electronic annotation

Associated genes (3):
- ccnd1 (cyclin D1): marker via orthology, IEA based on CCND1 (Hsa)
- ptges (prostaglandin E synthase): marker via orthology, IEA based on PTGES (Hsa)
- top2a (DNA topoisomerase II alpha): marker via orthology, IEA based on TOP2A (Hsa)

Disease: penile benign neoplasm
Identifier: DOID:11624
Parent terms: is a male reproductive organ benign neoplasm; is a Penile Neoplasms
